microRNA set: GO0070628 proteasome binding
Species: Mus musculus
Database: miEAA, miRWalk GO mature

microRNAs (2):
mmu-miR-223-3p mmu-miR-24-3p
